Transcription factor: SP8 (Sp8 transcription factor)
Species: Homo sapiens
Database: ChEA3, Enrichr query co-occurrence library
Content: the 300 genes that most often appear with the factor in gene lists submitted for enrichment analysis

Co-occurring genes (297):
EGR1, MEIS2, ZIC2, PAX6, ZIC1, DLX1, PITX2, DLX2, AURKB, FOS, SOX11, SALL3, FST, MSX1, SOX2, INSM1, SALL1, ID4, GBX2, GATA3, EOMES, OTX2, LHX2, LPAR1, TFAP2A,
NR2F2, GAD1, FOXC1, PXDN, FOXA1, ONECUT2, MEIS1, EGR2, NCOA3, PTP4A3, IGFBP5, NR2F1, ZIC5, ZFHX4, EFNA5, MAFB, CYP26A1, FZD9, ID2, SOX4, OTX1, EBF3, EGR3, JUN, ZIC3,
LHX1, SP5, TINAGL1, EBF1, PDGFRA, FGFR2, EMX2, ZFHX3, ATF3, TFAP2C, KLF4, CADPS2, LEF1, FOXB1, BCL11A, PCDH8, FGFR3, CYP1B1, MSX2, DLX5, DACH1, SATB2, BHLHE40, SFRP1, EN2,
COL2A1, CXCR4, IRX3, NTN1, SOX9, EN1, TBX3, PAX3, NR4A2, PCDH7, CCN2, FOXA2, DUSP6, SFRP2, NFIA, ISL1, PAX2, MLF2, MECOM, DLEC1, OSER1, RSPO3, POU3F2, LOXL2, DMRTA2,
ASCL1, LHFPL3, HMGA2, THBS1, COL1A1, CNTNAP2, SLC6A2, ITGB8, BCL11B, HOOK2, FOXD1, LRIG1, CELSR1, IRX5, FOXQ1, CACNA1A, CXXC1, POU4F1, MN1, BMP2, LHX9, SHOX2, CCN1, CYP26B1, SIX1,
SOX21, DCLK1, DLX6, DLK1, EFNB2, LHX5, NELL2, CHD6, BHLHE22, SLIT2, SOX6, NRN1, IRX1, SEMA6A, CRABP1, ETV1, VCAN, TFAP2B, KIF26B, EBF2, GATD3, DUSP4, CDKN1A, FOXD3, SHISA3,
CXCL10, NPTX2, POU3F1, TOX3, SOX1, FEZF2, RGMA, BTG2, NEUROG2, GAP43, LGALSL, PROX1, ZBTB16, ZIC4, GJA1, GAS1, GDF15, PLXNA2, ZEB2, ID3, CCND2, FOXG1, IRX2, MRTFA, ELAVL2,
FABP7, HAS2, FOSB, POU3F3, TUBB2B, LFNG, PDZRN3, GATA6, EPHA4, NPPC, CRABP2, TPBG, MYCN, DDR2, VSIG2, EVX1, MAF, PRDM1, LGALS12, NR2E1, WNT5A, PLPPR3, PRDM16, PCDH17, CELF4,
SERPINB8, FRZB, DPYSL2, UBA2, BMP7, JAG1, FN1, LRP2, TWIST1, EPHA7, IGFBP3, CDK6, GLI3, GLI2, SERPINE2, ID1, PAX7, BMP4, SP9, LIN28B, FEZF1, CDH11, DLL1, SOX17, NFIX,
FGFR1, SOX3, NEUROD1, SEMA3A, CBLN1, SYT1, NAV2, PBX3, CA2, PTPRZ1, NR5A2, ETS1, EFNA2, CADM1, SULF1, BACH2, DKK1, HHAT, RUNX1T1, CCND1, CDH6, ABCA1, NFIB, TNFRSF19, LAMA1,
RPRM, GREM1, VGF, TBX1, HEY1, TOX, NRXN3, NRCAM, WLS, HOXA5, MEF2C, TENM4, FZD2, DPYSL5, STC2, HOOK1, FZD10, IGDCC3, ZFP36L1, ADGRV1, ROBO2, ADAMTS1, CPA4, FZD1, HEY2,
NEFL, PRPH, GFRA1, CDH4, STMN2, PCDH10, CDX2, ATOH8, UNC5D, AXIN2, GATA4, SHISA2, MME, LMO1, COL12A1, HOXB3, TGIF1, LMX1B, PODXL, GPC4, CITED2, ETV4
